Schwanniomyces occidentalis: curated Gene Ontology annotations
Source: UniProt-GOA
Evidence codes: EXP inferred from experiment; IDA direct assay; IMP mutant phenotype; ISS sequence or structural similarity

extracellular region (cellular component, GO:0005576)
- AMY1 (Alpha-amylase 1): located in, EXP PMID:2806251

plasma membrane (cellular component, GO:0005886)
- ENA2 (Sodium/potassium exporting P-type ATPase 2): located in, IDA PMID:9430707
- ENA1 (Sodium/potassium exporting P-type ATPase 1): located in, IDA PMID:9430707

P-type potassium:proton transporter activity (molecular function, GO:0008900)
- ENA2: enables, IMP PMID:9430707

P-type sodium transporter activity (molecular function, GO:0008554)
- ENA1: enables, IMP PMID:9430707

alpha-amylase activity (molecular function, GO:0004556)
- AMY1: enables, EXP PMID:2806251

fructokinase activity (molecular function, GO:0008865)
- HXK (Hexokinase): enables, ISS

glucokinase activity (molecular function, GO:0004340)
- HXK: enables, ISS

hexokinase activity (molecular function, GO:0004396)
- HXK: enables, ISS

intracellular pH reduction (biological process, GO:0051452)
- ENA2: involved in, IMP PMID:9430707

intracellular sodium ion homeostasis (biological process, GO:0006883)
- ENA1: involved in, IMP PMID:9430707

potassium ion export across plasma membrane (biological process, GO:0097623)
- ENA2: involved in, IMP PMID:9430707

sodium ion export across plasma membrane (biological process, GO:0036376)
- ENA1: involved in, IMP PMID:9430707
